# DMAP1 human tf ARCHS4 coexpression

Organism: Homo sapiens
Source: Enrichr library ARCHS4 TFs Coexp
Set type: genes whose expression correlates most with the named gene across public RNA-seq samples
Resource: http://amp.pharm.mssm.edu/archs4

Genes (299):
TRABD, RNF166, PUF60, RP11-564A8.8, WASH6P, CSK, AKNA, NSUN5P1, AGAP14P, CCM2, GRK2, RCSD1, FGD3, KRTAP12-3, SYTL1, FMNL1, YJU2B, SLC75A1, RP11-1415C14.4, SMARCB1, LTB4R, ACAP1, WASH7P, TRMT2A, SSBP4,
ZNF394, ZNF276, KLHL17, MZF1, GGT7, PPP1R12C, RP4-583P15.15, CFAP410, RGS14, EVL, TRBV7-8, OSGEP, DYTN, DPP7, STAT6, NBPF8, ARL6IP4, PCIF1, GVINP1, CCDC88B, WDR6, AC018804.6, RUSF1, BTK, AC074338.4,
H3-3B, PCYOX1L, RASSF1, AP5Z1, PRAF2, ATG2A, MAN1B1, SDHAP3, PARVG, CLASRP, FAM193B, SFSWAP, ARHGAP4, TBC1D10C, OGT, ZNF692, PRR14, EIF3G, FO538757.1, MED15, WASH2P, SRSF5, FAM156B, ZFYVE27, GLULP4,
SLC25A6, RP11-514P8.6, TEPSIN, PLCB2, NBEAL2, AGGF1P2, ZMIZ2, BTG2, CDK5RAP3, ICAM3, RP11-864J10.2, CCNL2, LRCH4, PLA2G6, ACAD10, ZNF526, TMEM25, RHOT2, ARHGAP45, ANAPC2, MAPK8IP3, SAFB, PHF1, RP5-1163L11.2, UBTF,
FAAP100, KIF22, DENND4B, TMEM259, CHTOP, HMGB3P32, PGGHG, SUN2, CH17-264B6.4, NOP53, PSMG3, PER1, DAGLB, RP11-544O24.2, IDH3G, THOC6, CARMIL2, SERPINB1, NDOR1, CTA-313A17.3, PACS1, SASH3, EML3, AHSA2P, MLLT6,
CALCOCO1, RNF44, WASH3P, ZAP70, UNC13D, NOSIP, DCAF15, CUL9, TAF1C, SMARCC2, DPH7, ARHGEF1, HEXD, CDCA4P1, INTS11, FAM53B, TMC6, FHIP2B, MICAL1, SRRM2, TAB1, ZNF444, CYBC1, DENND1C, HDAC10,
NR1H2, ABCA7, CHMP7, UBXN1, AP1G2, TMC8, ATP13A1, WASHC1, NDUFV1, RIC8A, TTC31, KMT2B, PILRB, AKAP17A, CD37, STXBP2, KAT5, PHF12, CHKB, DPH2, GIGYF1, TYK2, AP000347.2, OSBPL7, ZNF862,
SNRNP70, DGLUCY, SH3GL1P3, GAK, SETD1B, EEF1G, ATP2A3, EGLN2, PYCR2, MBD6, SPDYE3, TUBGCP6, TLE5, MFNG, CELF2, TCF25, PPP6R2, ANAPC5, ZNF580, LAS1L, USP20, ACAA1, LMF1, ACIN1, RP11-134E15.1,
RPS15AP17, DDX56, RNPS1, RALY, RLIMP2, ENGASE, AGGF1P1, CERS5, MIB2, USF2, RP11-175G14.2, SRRT, RASGRP2, LRWD1, RP5-961K14.1, ACSS1, PARP10, LAPTM5, TNK2, FASTK, PSME3IP1, CARD11, MLXIP, LENG8, GRAP,
SIPA1, INPP5D, RP11-453D16.2, WASH5P, SEC31B, GHDC, INO80E, SETD1A, ST13P2, SEPTIN6, POLM, SF1, CD244, DEF6, RASAL3, GTPBP6, PIDD1, NAA80, CIRBP, RNASET2, DCP1B, ARFGAP2, XAB2, LIME1, APBB3,
RAB37, TRIM74, MTG1, DGKZ, ANKRD13D, KCNAB2, AKAP8L, NOXA1, WASF2, DUS1L, MAP4K2, JAK3, MYO15B, MAN2C1, SHKBP1, IRF3, CIITA, FAM30B, FAM30C, DDX5, MED12, TUT1, OGFOD2, UBA7, SPSB3,
SGSM3, ORAI1, C11orf21, AKR1C6P, FLYWCH1, LIMD2, EIF2B4, CYTH1, RNF167, CRTC2, VIPAS39, MKRN2OS, SELL, ANXA2R, AC093162.5, PCED1A, PBXIP1, SH2B1, BTN3A3, FNBP4, RPL18, SAFB2, SAP25, ARHGAP9
